Organism: Bos taurus
Source: Gene Ontology annotations
Aspect: cellular component
Evidence codes: IBA biological aspect of ancestor; IEA electronic annotation

Genes annotated directly (2):
- CBLN1 (cerebellin 1 precursor): part of, IEA
- NRXN1 (neurexin 1): part of, IBA

GO term: trans-synaptic protein complex
A protein complex that spans the synaptic cleft and has parts in both the pre- and post-synaptic membranes.
Identifier: GO:0098820
Parent terms: is a protein-containing complex
